MAP3K4 (mitogen-activated protein kinase kinase kinase 4)
Homo sapiens, KEA3, HIPPIE library

Content: binding partners from HIPPIE

Interacting proteins (57):
- CCP110 (centriolar coiled-coil protein 110)
- MAP2K3 (mitogen-activated protein kinase kinase 3)
- CNTRL (centriolin)
- GADD45G (growth arrest and DNA damage inducible gamma)
- PRKCD (protein kinase C delta)
- SORT1 (sortilin 1)
- MFHAS1 (multifunctional ROCO family signaling regulator 1)
- TBK1 (TANK binding kinase 1)
- MAP2K1 (mitogen-activated protein kinase kinase 1)
- BAG6 (BAG cochaperone 6)
- USF1 (upstream transcription factor 1)
- NEDD1 (NEDD1 gamma-tubulin ring complex targeting factor)
- MAPK8 (mitogen-activated protein kinase 8)
- ACTBL2 (actin beta like 2)
- FLNB (filamin B)
- PTPN6 (protein tyrosine phosphatase non-receptor type 6)
- DIXDC1 (DIX domain containing 1)
- GADD45A (growth arrest and DNA damage inducible alpha)
- ALK (ALK receptor tyrosine kinase)
- MAP2K6 (mitogen-activated protein kinase kinase 6)
- GOLT1B (golgi transport 1B)
- CDC42 (cell division cycle 42)
- SH3KBP1 (SH3 domain containing kinase binding protein 1)
- PTPN11 (protein tyrosine phosphatase non-receptor type 11)
- TPR (translocated promoter region, nuclear basket protein)
- CNTROB (centrobin, centriole duplication and spindle assembly protein)
- GSK3B (glycogen synthase kinase 3 beta)
- CHUK (component of inhibitor of nuclear factor kappa B kinase complex)
- MAP2K4 (mitogen-activated protein kinase kinase 4)
- KIF21A (kinesin family member 21A)
- BTK (Bruton tyrosine kinase)
- MAPK13 (mitogen-activated protein kinase 13)
- BAG3 (BAG cochaperone 3)
- MAP3K4 (mitogen-activated protein kinase kinase kinase 4)
- BUB1B (BUB1 mitotic checkpoint serine/threonine kinase B)
- POLR2F (RNA polymerase II, I and III subunit F)
- BOP1 (BOP1 ribosomal biogenesis factor)
- RACGAP1 (Rac GTPase activating protein 1)
- TRAF4 (TNF receptor associated factor 4)
- SGTB (small glutamine rich tetratricopeptide repeat co-chaperone beta)
- MAP2K7 (mitogen-activated protein kinase kinase 7)
- RUNX2 (RUNX family transcription factor 2)
- YWHAZ (tyrosine 3-monooxygenase/tryptophan 5-monooxygenase activation protein zeta)
- SRPRA (SRP receptor subunit alpha)
- ADAMTS13 (ADAM metallopeptidase with thrombospondin type 1 motif 13)
- KIF7 (kinesin family member 7)
- ANXA2 (annexin A2)
- PTK2B (protein tyrosine kinase 2 beta)
- RIPK2 (receptor interacting serine/threonine kinase 2)
- SYNCRIP (synaptotagmin binding cytoplasmic RNA interacting protein)
- RAC1 (Rac family small GTPase 1)
- HNRNPD (heterogeneous nuclear ribonucleoprotein D)
- GADD45B (growth arrest and DNA damage inducible beta)
- AP4E1 (adaptor related protein complex 4 subunit epsilon 1)
- AXIN1 (axin 1)
- KIF23 (kinesin family member 23)
- RAP1B (RAP1B, member of RAS oncogene family)
